vesicle membrane
Aspergillus nidulans FGSC A4, Gene Ontology annotations

The lipid bilayer surrounding any membrane-bounded vesicle in the cell.

Identifier: GO:0012506
Parent terms: is a organelle membrane; part of vesicle
Child terms with annotated genes: cytoplasmic vesicle membrane (90)
Aspect: cellular component
Evidence codes: IBA biological aspect of ancestor

Genes annotated directly: is active in, IBA (4):
- ANIA_01606 (annexin)
- ANIA_02427 (annexin)
- ANIA_04450 (putative UBX domain protein)
- anxc4 (annexin ANXC4)

Further genes annotated to more specific terms (90):
akr1, ANIA_00255, ANIA_00317, ANIA_00665, ANIA_00706, ANIA_00831, ANIA_00861, ANIA_00922, ANIA_01177, ANIA_01293, ANIA_01335, ANIA_01365, ANIA_01462, ANIA_01762, ANIA_01973, ANIA_02050, ANIA_02130, ANIA_02308, ANIA_02521, ANIA_02736, ANIA_03026, ANIA_03029, ANIA_03061, ANIA_03080, ANIA_03594,
ANIA_03643, ANIA_03696, ANIA_03821, ANIA_03842, ANIA_04095, ANIA_04207, ANIA_04274, ANIA_04463, ANIA_04537, ANIA_04547, ANIA_05579, ANIA_05632, ANIA_05950, ANIA_05972, ANIA_06080, ANIA_06107, ANIA_06311, ANIA_06544, ANIA_06546, ANIA_06614, ANIA_06709, ANIA_06898, ANIA_06920, ANIA_07016, ANIA_07037,
ANIA_07106, ANIA_07310, ANIA_07682, ANIA_07741, ANIA_08291, ANIA_08795, ANIA_09396, ANIA_10129, ANIA_10594, ANIA_10604, ANIA_10682, ANIA_10743, aps2, atg15, atg18, atg9, end3, gmt1, gmt2, hse1, hsv2, hulA, mon1, palA, palB,
palC, pan1, PSD2, sar1, sec13, sec16, sec23, sec24, sec31, snf7, snx4, snx41, uapA, vma21, vps27
